Organism: Caenorhabditis elegans
Source: TFLink, small- and large-scale evidence

Targets (29):
- cdk-7 (Cyclin-dependent kinase 7)
- epg-7 (Autophagy-related protein 11 C-terminal domain-containing protein)
- mans-3 (alpha-1,2-Mannosidase)
- adh-1 (Alcohol dehydrogenase 1)
- atg-9 (Autophagy-related protein 9)
- sir-2.2 (NAD-dependent protein deacylase sir-2.2)
- met-1 (Histone-lysine N-methyltransferase)
- rpn-3 (26S proteasome non-ATPase regulatory subunit 3)
- imb-3 (Importin N-terminal domain-containing protein)
- gln-3 (Glutamine synthetase;glutamine synthetase)
- nhx-4 (Sodium/hydrogen exchanger)
- cls-2 (Protein CLASP-2;TOG domain-containing protein)
- rpc-1 (DNA-directed RNA polymerase subunit)
- mdl-1 (Mad-like protein 1)
- brc-2 (DNA repair protein brc-2)
- ppm-1.A (Protein phosphatase ppm-1.A)
- mbk-2 (Dual specificity tyrosine-phosphorylation-regulated kinase mbk-2)
- pfd-1 (putative prefoldin subunit 1)
- unc-16 (JNK-interacting protein)
- ftt-2 (14-3-3 domain-containing protein;14-3-3-like protein 2)
- hsp-110 (Heat shock protein 110)
- pqn-51 (Prion-like-(Q/N-rich)-domain-bearing protein)
- sec-15 (Exocyst complex component 6)
- panl-3 (PAN2-PAN3 deadenylation complex subunit PAN3)
- smk-1 (Serine/threonine-protein phosphatase 4 regulatory subunit 3-like central domain-containing protein)
- pek-1 (Eukaryotic translation initiation factor 2-alpha kinase pek-1)
- nhr-35 (Nuclear hormone receptor family member nhr-35)
- pqn-27 (MIF4G domain-containing protein;Prion-like-(Q/N-rich)-domain-bearing protein)
- atg9

Transcription factor: mml-1 (BHLH domain-containing protein;Protein WBSCR14 homolog)
